Set: CGP60474
Species: Homo sapiens
Database: KEA3, KinomeScan library
Content: kinases bound by a drug in KINOMEscan assays

Kinases bound (20):
- AAK1 (AP2 associated kinase 1)
- CDK16 (cyclin dependent kinase 16)
- CDK9 (cyclin dependent kinase 9)
- CDKL2 (cyclin dependent kinase like 2)
- CDKL3 (cyclin dependent kinase like 3)
- CDKL5 (cyclin dependent kinase like 5)
- CILK1 (ciliogenesis associated kinase 1)
- CLK1 (CDC like kinase 1)
- CLK2 (CDC like kinase 2)
- CLK4 (CDC like kinase 4)
- DYRK1A (dual specificity tyrosine phosphorylation regulated kinase 1A)
- DYRK1B (dual specificity tyrosine phosphorylation regulated kinase 1B)
- FLT3 (fms related receptor tyrosine kinase 3)
- GSK3A (glycogen synthase kinase 3 alpha)
- HIPK1 (homeodomain interacting protein kinase 1)
- HIPK2 (homeodomain interacting protein kinase 2)
- HIPK4 (homeodomain interacting protein kinase 4)
- MAK (male germ cell associated kinase)
- MAPK15 (mitogen-activated protein kinase 15)
- TAOK1 (TAO kinase 1)
